Adenomyosis
Homo sapiens, Enrichr library Rare Diseases GeneRIF Gene Lists

Set type: genes associated with a disease
Resource: https://www.ncbi.nlm.nih.gov/gene/about-generif

Genes (145):
ACVR2A ACVR2B ADM AKT1 ANXA2 AVPR1A BAX BCL2 BECN1 BIRC5 BMP2 BMP7 CALB1 CAT CAV1 CCL2 CCN1 CCND1 CCR1 CDH1 CDH2 CDKN1A CDKN2A CLU COMT
CSF2 CTNNB1 CXCL1 CXCL8 CXCR1 CYP17A1 CYP19A1 CYP1A1 DNMT3A DNMT3B DUSP6 EBAG9 EIF3E ENG ESR1 ESR2 FGF1 FGF2 FHIT FNDC5 FST GJA1 GPER1 GSTM1 HIF1A
HLA-DQA1 HLA-DRB1 HLA-G HMOX1 HMOX2 HOXA10 HOXA11 IFITM1 IFNG IGFBP1 IL10 IL17RD IL18 IL18BP IL18R1 IL22 IL37 IL4 IL6 ILK IRS1 ITGB3 KIR2DL3 KIR3DL1 KISS1
LCN2 LIF LIFR MDM2 MED12 MEGF10 MIR10B MME MMP1 MMP2 MMP3 MMP7 MMP9 MSI1 MSN MSTN MTOR MUC16 NCAM1 NCOA2 NCOA3 NDUFA13 NFE2L2 NFKB1 NFKBIA
NGF NGFR NOS3 NOTCH1 NR4A1 NR5A1 NTF3 NTRK1 NTRK2 NUMB OXTR PAK1 PAK4 PARK7 PDCD4 PGR PIK3CA PNOC PPARG PPP2CA PTEN PTGER3 PTGIS PTGS2 PTTG1
RB1 RHOA ROCK1 ROCK2 S100A13 SIK3 SLC2A4 SNAI1 SPP1 SPRY4 STIP1 TIMP1 TIMP2 TLR4 TNFSF13B TP53 TRPV1 VEGFA YWHAQ ZEB1
